Organism: Sus scrofa
Source: Gene Ontology annotations
Aspect: biological process
Evidence codes: IBA biological aspect of ancestor

Genes annotated directly (1):
- GCM1 (glial cells missing transcription factor 1): involved in, IBA

Further genes annotated to more specific terms (3):
- E2F8 (E2F transcription factor 8)
- E2F7 (E2F transcription factor 7)
- PLK4 (polo like kinase 4)

GO term: cell differentiation involved in embryonic placenta development
The process in which a relatively unspecialized cell acquires specialized features of the embryonic placenta.
Identifier: GO:0060706
Parent terms: is a developmental process involved in reproduction; is a cell differentiation; part of embryonic placenta development
Child terms with annotated genes: trophoblast giant cell differentiation (3)
